Organism: Homo sapiens
Source: Harmonizome dataset DisGeNET Gene-Disease Associations
Set type: disease
Association: gene-disease associations curated from genetic association studies
Measurement: genetic association by data aggregation from genome-wide association and other genetic association studies

Genes (7):
- BRAF (B-Raf proto-oncogene, serine/threonine kinase)
- DERL2 (derlin 2)
- ERBB2 (erb-b2 receptor tyrosine kinase 2)
- KRAS (KRas proto-oncogene, GTPase)
- MYC (MYC proto-oncogene, bHLH transcription factor)
- NRAS (NRAS proto-oncogene, GTPase)
- SMARCD1 (SWI/SNF related BAF chromatin remodeling complex subunit D1)

Gene list: Serous Cystadenoma, Borderline Malignancy
Link: https://www.disgenet.org/browser/0/1/0/C0334355
